Organism: Rattus norvegicus
Source: Rat Genome Database disease ontology annotations
Evidence codes: ISO sequence orthology

Genes annotated directly (1):
- Prkra (protein activator of interferon induced protein kinase EIF2AK2): ISO from OMIM; ISO from ClinVar PMID:24033266; ISO from CTD PMID:25554729

Disease: dystonia 16
A multifocal dystonia that is characterized by early-onset progressive limb dystonia, laryngeal and oromandibular dystonia, and parkinsonism, and that has material basis in autosomal recessive inheritance of homozygous mutation in the protein activator of interferon induced protein kinase EIF2AK2 (PRKRA) gene on chromosome 2q31.
Identifier: DOID:0090048
Synonyms: DYT16; MIM:612067; PRKRA-RELATED CONDITION
Parent terms: is a autosomal recessive disease; is a multifocal dystonia
